Alpers-Huttenlocher syndrome
Homo sapiens, Rat Genome Database disease ontology annotations

A mitochondrial DNA depletion syndrome that is characterized by a clinical triad of psychomotor retardation, intractable epilepsy, and liver failure in infants and young children, and has material basis in autosomal recessive inheritance of homozygous or compound heterozygous mutation in the nuclear gene encoding mitochondrial DNA polymerase gamma (POLG) on chromosome 15q26.

Identifier: DOID:0080122
Synonyms: Alper's disease; Alper's syndrome; Alper disease; Alpers' disease or gray-matter degeneration; Alpers diffuse degeneration of cerebral gray matter with hepatic cirrhosis; Alpers disease
Parent terms: is a autosomal recessive disease; is a mitochondrial DNA depletion syndrome; is a cerebral degeneration; is a liver cirrhosis; is a mitochondrial encephalomyopathy; is a Demyelinating Autoimmune Diseases, CNS
Evidence codes: EXP inferred from experiment; IAGP association of genotype and phenotype; IEP expression pattern

Genes annotated directly (4):
- AQP4 (aquaporin 4): IEP PMID:20680636
- POLG (DNA polymerase gamma, catalytic subunit): EXP from CTD PMID:17923349; IAGP from ClinVar; IAGP from OMIM; 67 more | susceptibility, IAGP PMID:20142534
- POLGARF (POLG alternative reading frame): IAGP from ClinVar PMID:12210792; IAGP from ClinVar PMID:16545482; IAGP from ClinVar PMID:25741868; 1 more
- POLRMT (RNA polymerase mitochondrial): IAGP from ClinVar PMID:25741868
